Organism: Homo sapiens
Source: Gene Ontology annotations
Aspect: biological process
Evidence codes: IBA biological aspect of ancestor; IEA electronic annotation; ISS sequence or structural similarity

Genes annotated directly (2):
- SLC45A2 (solute carrier family 45 member 2): involved in, ISS; IBA
- ZEB2 (zinc finger E-box binding homeobox 2): involved in, ISS PMID:24769727

Genes annotated directly: involved in, IEA (4):
- MITF (melanocyte inducing transcription factor)
- VPS33A (VPS33A core subunit of CORVET and HOPS complexes)
- BLOC1S6 (biogenesis of lysosomal organelles complex 1 subunit 6)
- TYR (tyrosinase)

Genes annotated directly: involved in, IBA (4):
DCT, EDNRA, EDNRB, HPS5

Further genes annotated to more specific terms (25):
- ADAMTS20 (ADAM metallopeptidase with thrombospondin type 1 motif 20)
- ADAMTS9 (ADAM metallopeptidase with thrombospondin type 1 motif 9)
- ANKRD27 (ankyrin repeat domain 27)
- AP1G1 (adaptor related protein complex 1 subunit gamma 1)
- AP1M1 (adaptor related protein complex 1 subunit mu 1)
- AP3D1 (adaptor related protein complex 3 subunit delta 1)
- ATP6AP2 (ATPase H+ transporting accessory protein 2)
- BLOC1S3 (biogenesis of lysosomal organelles complex 1 subunit 3)
- BLOC1S5 (biogenesis of lysosomal organelles complex 1 subunit 5)
- CD63 (CD63 molecule)
- CITED1 (Cbp/p300 interacting transactivator with ED-rich tail 1)
- ENPP1 (ectonucleotide pyrophosphatase/phosphodiesterase 1)
- GPR143 (G protein-coupled receptor 143)
- HPS3 (HPS3 biogenesis of lysosomal organelles complex 2 subunit 1)
- KIT (KIT proto-oncogene, receptor tyrosine kinase)
- LRMDA (leucine rich melanocyte differentiation associated)
- MEF2C (myocyte enhancer factor 2C)
- MREG (melanoregulin)
- OCA2 (OCA2 melanosomal transmembrane protein)
- OR51E2 (olfactory receptor family 51 subfamily E member 2)
- RAB32 (RAB32, member RAS oncogene family)
- RAB38 (RAB38, member RAS oncogene family)
- SYT14P1 (synaptotagmin 14 pseudogene 1)
- TYRP1 (tyrosinase related protein 1)
- USP13 (ubiquitin specific peptidase 13)

GO term: developmental pigmentation
The developmental process that results in the deposition of coloring matter in an organism, tissue or cell.
Identifier: GO:0048066
Parent terms: is a pigmentation
Child terms with annotated genes: pigment metabolic process involved in developmental pigmentation (2); eye pigmentation (9); pigment cell differentiation (25)
